positive regulation of toll-like receptor 7 signaling pathway
Homo sapiens, Gene Ontology annotations

Any process that activates or increases the frequency, rate, or extent of toll-like receptor 7 signaling pathway.

Identifier: GO:0034157
Synonyms: positive regulation of TLR7 signaling pathway; positive regulation of toll-like receptor 7 signalling pathway
Parent terms: is a regulation of toll-like receptor 7 signaling pathway; is a positive regulation of pattern recognition receptor signaling pathway; is a positive regulation of intracellular signal transduction
Regulates: positively regulates toll-like receptor 7 signaling pathway
Aspect: biological process
Evidence codes: IBA biological aspect of ancestor; IDA direct assay; IEA electronic annotation; IMP mutant phenotype; ISS sequence or structural similarity

Genes annotated directly (5):
- TREML4 (triggering receptor expressed on myeloid cells like 4): involved in, IMP PMID:25848864; IBA
- RSAD2 (radical S-adenosyl methionine domain containing 2): involved in, ISS; IEA
- SLC15A4 (solute carrier family 15 member 4): involved in, IMP PMID:25238095; IMP PMID:32433612; IDA PMID:37527038; IEA
- DDX3X (DEAD-box helicase 3 X-linked): involved in, IDA PMID:30341167
- TASL (TLR adaptor interacting with endolysosomal SLC15A4): involved in, IMP PMID:32433612; IDA PMID:37527038

Complexes and other annotated entities (1):
- TASL-SLC15A4, endolysosomal TLR signalling complex: involved in, IDA PMID:37527038
